Organism: Homo sapiens
Source: DisGeNET, all sources
Class: Laboratory Procedure

Score 0.1 to 0.3 (12):
C3, ATF6B, GTF2H4, HLA-DRA, HSPA1L, MSH5, NOTCH4, TAP2, TNXB, ABHD16A, NCR3, MSH5-SAPCD1

Disease: C4 complement assay (procedure)
UMLS: C0577608
